Organism: Homo sapiens
Source: Enrichr library Rummagene transcription factors
Set type: gene sets mined from supplementary tables of open-access papers
Resource: https://rummagene.com/

Genes (17):
- AKAP4 (A-kinase anchoring protein 4)
- AQP7 (aquaporin 7)
- AQP7B (aquaporin 7B)
- AQP7P3 (aquaporin 7 pseudogene 3)
- CAPZA3 (capping actin protein of muscle Z-line subunit alpha 3)
- CHL1 (cell adhesion molecule L1 like)
- GAPDHS (glyceraldehyde-3-phosphate dehydrogenase, spermatogenic)
- KCNU1 (potassium calcium-activated channel subfamily U member 1)
- OAZ3 (ornithine decarboxylase antizyme 3)
- ODF1 (outer dense fiber of sperm tails 1)
- PGK2 (phosphoglycerate kinase 2)
- PKIB (cAMP-dependent protein kinase inhibitor beta)
- SPAM1 (sperm adhesion molecule 1)
- TSSK1A (testis specific serine kinase 1A (pseudogene))
- TSSK1B (testis specific serine kinase 1B)
- TSSK2 (testis specific serine kinase 2)
- ZNRF4 (zinc and ring finger 4)

Gene set: PMC5006001-srep32069-s2.xls-Common With CREM-Genes De-Regulated By Loss Of CREM And Trf2 CREM
Study: PMC5006001
